Organism: Homo sapiens
Source: Enrichr library PFOCR Pathways 2023
Set type: genes read from a pathway figure of a published paper
Resource: https://pfocr.wikipathways.org/

Genes (9):
BAD CDC42 GSK3B MDM2 MTOR PDK1 PDK2 PTEN RAC1

Gene list: PMC3011942 F1
Study: PMC3011942
